Organism: Mus musculus
Source: Enrichr library MGI Mammalian Phenotype Level 4 2024
Set type: genes associated with a phenotype
Resource: http://www.informatics.jax.org/

Genes (30):
Lepr, Tnfrsf11a, Per2, Camk4, Lgals3, Il20ra, Adrb2, Clcn7, Apoe, Sqstm1, Mir185, Sbno2, Cry2, Naa10, THUMPD3-AS1, Hcst, Nos2, Fos, Mir188, Pmepa1, Agtr2, Htra1, Zfp467, Tnfsf11, Sost,
Hivep3, Snx10, Cebpb, Cd68, Gpr55

Gene list: Increased Bone Volume MP:0010875
